Organism: Pseudomonas aeruginosa PAO1
Source: Gene Ontology annotations
Aspect: biological process
Evidence codes: IBA biological aspect of ancestor

Genes annotated directly (1):
- PA0591 (protein ApaG): involved in, IBA

GO term: error-free translesion synthesis
The conversion of DNA-damage induced single-stranded gaps into large molecular weight DNA after replication by using a specialized DNA polymerase or replication complex to insert a defined nucleotide across the lesion. This process does not remove the replication-blocking lesions but does not causes an increase in the endogenous mutation level. For S. cerevisiae, RAD30 encodes DNA polymerase eta, which incorporates two adenines. When incorporated across a thymine-thymine dimer, it does not increase the endogenous mutation level.
Identifier: GO:0070987
Parent terms: is a translesion synthesis
